Organism: Aspergillus nidulans FGSC A4
Source: Gene Ontology annotations
Aspect: biological process
Evidence codes: IBA biological aspect of ancestor

Genes annotated directly (3):
- ANIA_02000 (ubiquitin): involved in, IBA
- ANIA_04872 (ubiquitin-ribosomal 40S subunit protein S31 fusion protein): involved in, IBA
- ANIA_06179 (NEDD8 family protein RUB1): involved in, IBA

Further genes annotated to more specific terms (174):
ANIA_06136, grrA, ANIA_01982, ubaA, cdc48, pre4, ANIA_01746, ANIA_03711, ANIA_05133, ANIA_05668, ANIA_10307, ANIA_04492, ANIA_06086, ANIA_01179, ANIA_03689, pre3, samB, dscA, rpnL, ANIA_10228, ANIA_07491, ANIA_10877, hse1, ANIA_04735, ANIA_08017,
ANIA_05209, ANIA_07431, fyv10, ANIA_09113, ANIA_06898, bro1, ANIA_04272, ANIA_11102, ANIA_02162, bimA, ANIA_02213, ANIA_04800, ANIA_02761, ANIA_05157, culA, hulA, ANIA_04237, sconB, ANIA_04236, ANIA_06908, ANIA_09437, ANIA_03939, ANIA_02304, ANIA_05793, ANIA_10185,
ANIA_05185, ANIA_03493, ANIA_03003, ANIA_06920, ANIA_02267, snf7, ANIA_02238, rpt4, ANIA_05351, ANIA_07579, ANIA_11164, ANIA_10129, ANIA_00596, ANIA_01293, skpA, ANIA_02148, ANIA_02072, creB, ANIA_02507, ANIA_02212, ANIA_02965, npl4, ANIA_10556, ANIA_05186, ANIA_02521,
ANIA_00226, ANIA_08909, ANIA_05710, ANIA_03716, rpt1, ANIA_02961, prs2, ANIA_10769, ANIA_05235, ANIA_10008, ANIA_00905, ANIA_03061, ANIA_10206, ANIA_07422, ANIA_04535, ANIA_07704, ANIA_03111, tom1, pre6, ANIA_08844, pre8, pup1, ANIA_10394, ANIA_01143, rpt3,
pup3, ANIA_02442, ANIA_01700, ANIA_10020, ANIA_08013, ANIA_01995, ANIA_07047, ANIA_03923, hrdA, ANIA_06609, pim1, ANIA_06905, ANIA_10673, pup2, ANIA_01922, ANIA_08002, ANIA_05934, ANIA_05495, ANIA_07037, ANIA_05451, ANIA_06164, ANIA_10337, ANIA_01909, ANIA_03057, ANIA_06988,
ANIA_00883, ANIA_07106, ANIA_03453, ANIA_00911, pre1, ANIA_00557, ANIA_05906, ANIA_03999, ubx1, ANIA_06854, sts1, ANIA_07501, pre2, ANIA_02636, ANIA_02731, ANIA_00436, pre9, ANIA_05675, cpcB, ANIA_01167, uvsJ, ANIA_02861, ANIA_08051, csnC, ANIA_00927,
ANIA_00777, ANIA_08258, bimE, ANIA_01761, ANIA_10874, ANIA_00329, ANIA_06354, fes1, vps27, prs3, ANIA_01362, ANIA_01282, ANIA_02413, ANIA_01159, ANIA_11218, ANIA_09320, ANIA_06913, rpn8, ANIA_00831, ANIA_10722, ANIA_00814, pre5, ANIA_05721, ANIA_10519

GO term: modification-dependent protein catabolic process
The chemical reactions and pathways resulting in the breakdown of a protein or peptide by hydrolysis of its peptide bonds, initiated by the covalent modification of the target protein.
Identifier: GO:0019941
Synonyms: modification-dependent protein breakdown; modification-dependent protein catabolism; modification-dependent protein degradation; modification-dependent proteolysis; modification-initiated protein catabolic process; modification-initiated protein catabolism
Parent terms: is a protein catabolic process; is a modification-dependent macromolecule catabolic process
Child terms with annotated genes: ubiquitin-dependent protein catabolic process (172); prenylated protein catabolic process (1); oxidation-dependent protein catabolic process (1)
